Otopetrins (OTOP)
Homo sapiens, HGNC gene groups

References: PMID:18254951, PMID:35920807.

Identifier: HGNC group 2333

Members (3):
- OTOP3 (otopetrin 3)
- OTOP2 (otopetrin 2)
- OTOP1 (otopetrin 1)
